# 8-oxo-7,8-dihydroguanine DNA N-glycosylase activity

Organism: Macaca mulatta
Source: Gene Ontology annotations
Aspect: molecular function
Evidence codes: IBA biological aspect of ancestor; IEA electronic annotation

Catalysis of the removal of 8-oxo-7,8-dihydroguanine bases by cleaving the N-C1' glycosidic bond between the oxidized purine and the deoxyribose sugar.

Genes annotated directly (2):
- MUTYH (mutY DNA glycosylase): enables, IBA
- OGG1 (8-oxoguanine DNA glycosylase): enables, IEA; IBA

Identifier: GO:0034039
Synonyms: 8-oxoG DNA N-glycosylase activity
Parent terms: is a oxidized purine nucleobase lesion DNA N-glycosylase activity
